Liver Diseases
Homo sapiens, Harmonizome dataset CTD Gene-Disease Associations

Link: http://ctdbase.org/detail.go?type=disease&acc=MESH:D008107
Set type: disease
Association: gene-disease associations by manual literature curation
Measurement: association by literature curation

Genes (1643):
ALPL, ENO3, ATP7B, HPGDS, NRP1, ITGB6, IL9R, HK3, CRISPLD2, NFKB1, IL11, SOD1, GABRR2, BCL2L1, SC5D, CYP1A2, HSPA1A, AHR, GRK5, TNF, GNG8, HMOX1, IL1RAP, ALOX5AP, TIMP3,
MMP9, JUP, NOS2, ASAH2, CD86, CYP7B1, TGM1, AMACR, TXN, LTB4R, DDAH1, AFP, CD3D, ST8SIA1, RNASE6, RAC1, MTHFR, NQO1, CCL2, TM4SF4, TREM1, NR1H4, SRSF5, GGT1, CD79B,
CCK, CCR1, CCR2, SOCS1, SOCS3, IL1R2, CSF3, SERPINA1, COL3A1, ACTA2, TYROBP, LAT, CASP3, CAT, BAX, IL6, BCL2, IL1B, CYP2E1, JUN, MAPK1, MAPK3, RELA, SOD2, CYP1A1,
TP53, TGFB1, FOS, IFNG, CYP3A4, MYC, PTGS2, GSTP1, CDKN1A, ICAM1, AKT1, ALB, CCND1, NFKBIA, VEGFA, IGF1, PPARG, GSR, NFE2L2, DDIT3, ABCB1, GADD45A, ABCC2, EGR1, NR1I2,
CASP9, FAS, VCAM1, CASP8, LEP, PCNA, HIF1A, ABCC3, IL10, CXCL8, NR3C1, GSK3B, COL1A1, ABCC1, GCLC, PARP1, GPT, FASN, CYP1B1, MMP2, GPX1, PPARA, EDN1, DUSP1, CEBPA,
TFRC, GSTM1, MAPK8, AGT, ATF3, ABCB11, ABCG2, IL2, CTNNB1, TNFSF10, BIRC5, IL1A, HSPA5, APP, SERPINE1, CFLAR, CXCL2, MAPK14, MPO, STAT3, CCNA2, GSTM3, NR1I3, CDK2, CDKN1B,
MDM2, MAPK9, EGFR, CCND2, CASP7, S100A9, HSPB1, CCNB1, CEBPB, CPT1A, CYP2B6, ACACB, FN1, TIMP1, NOS3, IL4, LPL, SREBF1, IGFBP1, XIAP, CCL5, EGF, ASNS, NUPR1, MKI67,
S100A8, PDK4, CXCL1, CD36, GDF15, ID2, ODC1, STAT1, UGT1A1, GSTA2, PCK1, IGFBP3, POR, CYP7A1, CXCL10, GPX2, SPP1, ALDH1A1, ADIPOQ, BAD, CYCS, GSTM2, ABCC4, GSTA4, VIM,
ALAS1, MMP3, MCL1, HMGCR, IRS1, CCN2, HGF, SLC3A2, THBS1, ATM, GJA1, BAK1, FASLG, DDIT4, RB1, GCLM, HSPA8, BIRC3, H2AX, G6PD, CYP3A5, GSTT1, COL18A1, F2, GHR,
BDNF, FABP4, UCP2, CREB1, MMP1, CDK1, F3, HMGCS2, KRT8, GAPDH, E2F1, GLUL, LDLR, ACOX1, SP1, CCL3, CYP8B1, ADM, CAV1, SPARC, ME1, CYP2C9, SLC2A1, IGF1R, MT1A,
ADIPOR2, CCNE1, CALR, TAGLN, XBP1, COL1A2, BID, TNFRSF10B, ALDH2, CDK4, CLU, EDNRB, GPX3, TGFB2, ESR1, CD14, TXNRD1, MAP2K1, EPHX1, CD44, CYP4A11, SLC22A7, LHB, JUND, GOT1,
HSPD1, FOSL1, SCD, PLAT, TOP2A, INHBE, STAR, DNMT1, CXCL12, HNF4A, APOE, GPAM, CTSL, CTSB, BTG2, HMGCS1, MGMT, RAD51, ALDOA, GFAP, CDH1, AR, GSTA1, NOX4, CITED2,
NR0B2, MSMO1, TGFA, TIMP2, ACACA, NCF1, MT2A, GADD45B, KDR, CRYAB, PTGS1, PDGFRB, APOA1, HSP90AA1, ENC1, RNASE4, TLR4, TXNIP, ACHE, LCN2, CCNB2, PKLR, CHEK1, CASP6, ATF4,
CRP, SLCO2A1, DHFR, SLC2A2, SLC7A5, IL12B, APEX1, ARNT, NR4A1, SLC1A5, G6PC1, RAF1, RGS16, TPI1, APOB, ACADM, GSS, PPARD, CCNG1, SQSTM1, CYP2C8, GPX4, SLC22A5, CYP26A1, SLC20A1,
INHBA, FMO1, RRM2, ANGPTL4, HSD11B1, BNIP3, SRC, NPPA, FGF2, S100A11, KLF4, ACTB, HRAS, FSHB, ABCB4, UGT1A6, APOA4, CAMK2A, APAF1, SCARB1, ANXA2, SPON1, KRT18, DCN, ITPR1,
CYBB, NDRG1, PDGFA, CYP11A1, CYP19A1, FMO5, SLC40A1, BCL2L11, MAP2K2, PIK3R1, ENO1, INSR, CDKN1C, UNG, MBP, HSF1, TRIB3, CASP1, GSTA3, FGF1, HSPH1, PTK2B, PLAU, ACTC1, TNFAIP3,
IRS2, SOCS2, CASP12, PGD, FKBP5, PRKCE, PDE4B, AK4, CSF2, PRKCB, HMGB2, ALAD, TPM1, INSIG1, COL6A3, CDKN2A, TF, EPO, UBC, CYP17A1, ECH1, BBC3, CYBA, PSAT1, KLF6,
IGFBP5, JAK1, SELE, SULT1A1, PTEN, ABCA1, UBE2C, SLC10A1, UGT2B17, TGM2, FABP1, MMP13, FADS1, CES2, PRDX1, SLC22A1, TTR, LGALS3, PLTP, TNFRSF1A, HBEGF, ABCG5, ZEB1, RHOB, IGFBP4,
TGFBR2, SLC27A2, THRSP, GCK, SLC2A3, IGFBP2, RUNX2, AQP1, TK1, FLT1, EHHADH, NR4A2, SLC22A8, STMN1, GSTT2, S1PR1, IL1RN, SLC2A4, PPARGC1A, TUBA4A, CREM, JUNB, ORM1, IL1R1, CDC6,
LIFR, IL5, PRL, MAP2K6, CDKN2C, CYP2C19, LOX, NFIB, IFRD1, INS, SRM, TH, NAMPT, CXCR4, S100A10, BIRC2, KEAP1, XDH, PRKCD, ID1, ACSL1, MAP3K1, HERPUD1, PLAUR, HSPA4L,
LPIN1, HSPE1, PLA2G2A, UCP1, SLC11A2, SRXN1, MAPT, LEPR, PDGFB, AURKB, DNAJB1, TSC22D1, CYB5A, ANXA3, PLK1, CCND3, RORA, ATP2A2, F2R, CPT1B, CYP27A1, RGS2, GRIN1, CD40, ABCG1,
GPNMB, C3, PPP1R15A, PMAIP1, LBP, HSPA1B, SMAD2, ACO1, COL4A1, GATA3, PON1, EIF4EBP1, HSP90B1, VDR, CHKA, ASPH, FKBP4, SIRT1, G0S2, ID3, SQLE, SERPINH1, PNPLA2, PMP22, GADD45G,
TJP1, CYP2D6, SGK1, IFIT1, CDCA8, CENPE, PDK1, RARB, MIF, DNAJB9, FTH1, SDC4, PRDX6, ATF5, DHCR7, AURKA, EIF2AK3, DEPP1, PFKFB3, ASS1, CCL20, PPP1R3C, ECI1, DECR1, MAP1LC3B,
NGF, HSPA9, WIPI1, VNN1, SDC2, KIF20A, SPHK1, CDKN3, CXCL5, HSD17B2, C1S, PLA2G4A, GPAT3, RETSAT, ACLY, CDC25B, ADH4, GSTM5, ABCC5, ALDOC, CHEK2, AQP3, FOXQ1, ZBTB20, FOSL2,
ADRB2, TNFRSF11B, SLC13A2, MET, MAOA, HDAC1, CKB, NOCT, TEK, NFIA, NFIX, EPHX2, KLF13, NR1D1, BTG1, BHLHE40, KPNA2, SLC25A20, NOL3, IVNS1ABP, SESN2, SELENOP, FOXO1, EGR2, FGF7,
MVD, ANXA5, CHUK, ATF2, MAP2K3, PRKCA, MARCKS, CDC42, PRNP, NPPB, LSS, CREBBP, CLTB, CPT2, SLC22A2, FDPS, P4HA1, IER3, ACADS, THNSL2, PFKP, UGCG, ABCC6, LIPC, EIF2S1,
IGF2, ACO2, ORM2, SLC16A6, CEBPD, SMAD7, DGAT1, TYMS, MGLL, BARD1, TFF3, ARG1, VLDLR, IDI1, DBN1, NFKBIB, KLF5, RXRG, LDHA, FYN, NRG1, POLA1, IL18, CCNE2, SLC16A1,
KLF9, PENK, RXRA, CA2, ARHGAP26, BRCA1, ACAA2, ATF6, HAL, MTOR, ELOVL3, AKAP12, SLC2A5, SMAD3, CDC20, CYP24A1, ABCD3, OSMR, MTTP, ANGPT1, SLC23A2, STAT2, BMP4, RARA, PTK2,
MTHFD2, MGST3, ACTA1, ENPP2, FDFT1, FOXO3, ACADVL, ASAH1, ENTPD5, ELOVL6, NREP, CKS2, LDHB, SLC25A4, IRF1, PAQR9, SAT1, FOXM1, PRC1, RBP4, ACOT1, SPDL1, RAMP1, PDLIM7, MEOX2,
HSPA4, PHGDH, KLF10, DNMT3A, SLC38A2, CTSK, PDGFRA, OCLN, USP18, CDCA5, PEX11A, CSRP3, SLC7A11, ERBB2, BUB1, MCM4, NCF2, S100B, VDAC1, NR1H3, GH1, CX3CL1, PTP4A1, LGALS1, RRM1,
NEDD9, CDK6, SDS, HPGD, CASP2, PSEN1, PLSCR1, BACH1, PLD1, RELB, DSC2, KIF2C, ST3GAL5, DNAJA1, COX4I1, MAFF, PCSK6, UBD, FOXP1, SERPINB2, PECAM1, ARC, PRLR, RBMS1, FGF21,
LEF1, TNC, MMP7, MAOB, PKM, LMCD1, ITGB1, CDO1, ETS2, WNT5A, MYH6, PDIA3, CTSD, UGDH, TAT, CAPN2, IGF2R, HSD11B2, KYNU, PIK3R3, GSTM4, PLCG1, DNAJC3, DNMT3B, SYNPO,
DFFA, GAS6, HSPA2, SULT2A1, PLA2G12A, GRB14, CMPK2, MPC2, BHMT, AVP, NCAPG, IKBKB, TAP1, PPP3CA, NES, PRDX2, RAMP2, ASPA, THBD, DUSP6, IL2RA, RAD51AP1, E2F8, GLS, GEM,
TNFSF9, CSNK2A1, CCL7, TGFBR1, NFIL3, CLDN1, TNFRSF1B, IL12A, PRKACB, BDH1, CEP55, PTPRD, DHRS3, KIF23, SLC39A14, CA3, TFPI2, SLC30A1, PRKD3, ATP5F1D, HPRT1, ME3, ADA, ACP5, GATA4,
EPOR, GFRA1, SELP, PAH, NHERF1, CCN1, FGA, PBK, NFE2L1, FCGR2B, ITGAM, SERPINE2, TXNL1, MX2, FOXA1, ANXA1, HSD17B4, DNAJB4, DPP4, NFKB2, NCOR1, ALOX5, MGST1, CDC34, ALDH3A2,
MYBL2, CRAT, GSTK1, IFITM1, HSP90AB1, RASSF4, KRT19, FABP5, GPD2, ECHS1, PHLDA1, CBR1, FIGNL1, FCGR2A, BAZ1A, TNFSF11, SRD5A1, FADD, TNFRSF12A, COMT, IKBKG, POLE2, MAP3K8, MCM10, RCAN1,
LYZ, DDC, BTG3, GRB10, ACKR3, NET1, ST3GAL1, RAN, EMP1, PCK2, SPC25, PTPRS, XRCC1, NTF3, ASF1B, ATP1A1, TTK, KRT23, NAT8, SPSB1, VEGFC, AKT2, AREG, SERPINA3, AHCY,
OLR1, ALCAM, SLC22A6, RGS8, GRIK5, SNCA, GSTA5, HAMP, S100A6, CD68, EPAS1, CBS, EIF1, NAB2, GM2A, CP, RAB30, NDRG2, TNFRSF19, MYH10, CDC25A, PLPP3, PLG, AGXT, HIGD1A,
HES1, GAD1, GSN, SLC1A2, TGIF1, PTPRF, APCS, SERPING1, PHIP, TSC22D3, PLIN2, MCM7, CLDN4, DCK, SLC13A3, INCENP, ANKRD12, PVR, RSAD2, CIDEA, NFKBIZ, SLC29A1, SPTBN1, PER1, ASPM,
FOLR1, GATA6, REN, TMSB10, ACADL, BACE1, NBN, GRN, GJB1, AGTR1, NUSAP1, ZFAND2A, MAF, RRAS, ERN1, FGL1, PPM1A, ETFDH, SCD5, HTATIP2, PAPSS2, IL23A, PLK3, MCM2, MAD2L1,
SFN, EIF5, SELL, ISYNA1, SLCO1B3, BAG3, MCM6, FMO3, PTPN1, THRA, GRINA, GFRA2, GLS2, ARHGEF7, RCAN2, PCSK5, ALDH3A1, MAP3K5, SPON2, BRCA2, CYP51A1, CTSS, HMMR, CHAC1, SLC1A3,
NOTCH1, ALAS2, NEDD4L, NR2F2, NUCLEOLIN, ATP1B1, FABP3, MCM5, FXYD1, LY6D, NPY, ACOX2, ATP8B1, HSPB8, ELK1, TUBB3, STX3, MYH7, TXN2, HMOX2, THY1, ARRDC3, PTTG1, FBXO32, DES,
ANXA4, WEE1, RPS6KB1, OLFML3, ZBTB16, FMO2, CARD10, GIPC2, GCH1, ACOT2, RASD1, SCP2, RBL1, CAVIN3, TCF7L2, DLC1, TMEM98, PHLDA2, PPL, PA2G4, FOSB, NGFR, CD83, FDX1, HIVEP1,
SCN1A, ARL4C, PPP1R2, ACOT4, CYP3A7, TGFB3, NR1D2, FABP7, CTH, CEACAM1, MAP1B, LGALS3BP, TRAF2, ELF3, HK2, SOX9, DIABLO, KNG1, GFOD1, CDCA3, FHL2, EGLN3, ECT2, PRSS8, SHCBP1,
TOB1, ACSL5, KLF12, FAM107A, FADS2, S100A4, SLC18A2, CIRBP, CD80, TSHB, GCNT2, TSHR, GPT2, DBF4, CMBL, SOX18, POU2F1, FKBP1A, PROCR, CKAP2, ST6GAL1, FBLN1, DUSP5, AKR7A3, NCOA1,
BECN1, ADORA2A, NEK2, C1QB, DUSP4, POMC, KRAS, IL33R, SMAD1, NUF2, TGFBI, HBB, RGS1, HPN, OTC, CLCN3, PSMC3, IRAK2, HAO2, POU5F1, SDC1, MYL1, KITLG, MAG, NGEF,
PC, PAM, UBE2I, FABP2, FOXA2, CCNA1, RACGAP1, ACSL3, MGP, GPC1, HNMT, MBL2, CALM1, TAC1, NRIP1, UBE2T, GNAI2, SAA1, EEF1A1, GSTO1, RBP1, SOS1, TANK, SLC51B, H1-10,
ESM1, SLC12A3, LAMB1, LSP1, SRGN, COL2A1, KLF2, ADAM17, SERPINF1, INSIG2, ADD3, BICD2, LZTFL1, SLC35D1, ACAT2, PON2, SCNN1A, PDCD4, CHORDC1, PALLD, PLN, MID1IP1, FAM107B, GRIN2A, DUSP10,
HTRA1, SLC5A5, SESN1, ZFP36, ESR2, PDK3, MAPK4, MRAP, NEK4, RETREG1, CD8A, WSB1, FAH, ZFP36L1, TPX2, TACC3, PPP2CA, PSMD4, LIMA1, MXRA7, STRIP2, CDC25C, GRIN2B, PIM1, MGST2,
MXD1, RFC3, NCAM1, TFPI, NCAPG2, AXIN2, ENPP1, PIGA, IRF9, AIFM1, DGAT2, EFNA1, EIF4EBP2, MAP3K4, EI24, HACL1, SLC22A9, RSRP1, PELI1, MUC1, KCNH2, CASP4, TPD52L1, SLC27A1, TPD52,
RAB31, PHB1, INSM1, SH3YL1, LYSMD2, GNAS, CFB, BCL6, MAP2, LMNB1, NME1, PRKCZ, RTN4, BBOX1, IL17RB, ENAH, PTPRJ, DYNLL1, PRMT1, SORT1, IFIT2, OAT, UHRF1, LIG1, AKR1B1,
JAK2, PLAAT3, CDKN2D, RGS5, CTSH, OGT, ANKRD1, MDK, PLK2, SELENBP1, STC2, ADAMTS1, ART4, DCAF8, MAT1A, SLCO2B1, MAT2A, DBP, TRIB1, CYB5R3, BIK, VASP, CHN2, ANK1, TFR2,
CHRNE, FGD4, RHOBTB3, MME, MT1X, CD9, B4GALNT1, RAB43, CAPG, FDXR, ASL, ANPEP, IDH2, TGFBR3, SOAT1, THRB, CD55, CPN1, PITPNC1, CDC14B, CENPN, FBXO9, PRKAB2, CCN4, TOR3A,
SELENOM, ITGAV, GDPD5, GABRP, MT1G, AGPAT4, ASGR2, MYO1B, TNS1, COQ8A, PPP1R15B, EEF2K, PI4K2B, TMPRSS2, ACSS2, GNA13, ABHD4, CAMK2N1, E2F3, TNNC1, STAT4, WNT4, AQP4, DKK1, PPP1R1B,
PCSK9, FAT1, EEF1G, DCLK1, SPAG5, PAICS, CPS1, COX6B2, SERINC2, NMT2, ABCA5, ASGR1, PSD3, PCP4L1, GLIPR1, OGA, CRIP1, VEGFD, MASP1, IL17A, CYP4B1, PTX3, ADSS1, HPCAL4, PRIM1,
SDF2L1, CLIC4, TFDP1, RPS6, UGT1A9, ARG2, B2M, ZWINT, ETS1, DCT, PLA1A, QSOX1, TIMELESS, ACSL6, GPR137B, MYOF, DAP3, CYP27B1, PLAGL1, HNF1A, PER2, FGFR3, IDH1, MCM3, HADH,
RBL2, LMNA, PLSCR4, NEBL, MMP12, GUSB, SERINC3, MMP8, FLNB, SLC39A10, KIF22, CCT3, CDK5, GINS1, CCNL1, EFNB2, TYMP, DMD, AOX1, ISG15, SFPQ, KNTC1, FLOT1, TEF, LPIN2,
CD38, PRKAA1, NPM1, OGG1, OGDH, CDH2, SFTPB, ATR, MYCN, HEXB, NT5DC2, FZD2, ARL6IP5, MAP3K6, IGSF1, BORA, DSG2, NDUFV1, PGK1, N4BP2L1, PTPN3, RARRES2, PLXNA2, NDUFA7, MBD1,
BST2, SST, GLRX, MSH6, BMAL1, SLC6A6, SLC6A8, ATP5F1B, RET, ERO1B, KLF1, NRBP2, NME2, TKT, LITAF, HDC, CST3, PROC, HMGB1, MMP14, HSD3B1, MFGE8, RND1, KRT17, NAP1L1,
UCP3, SLC4A2, TIMM10B, CD151, TOPBP1, TNFRSF11A, TMEM163, SESN3, PEMT, LOXL1, VTN, BGN, TUBB, PTGDS, CXCL3, EIF2A, RHOA, RELN, SERPINA7, SLC1A4, IL13, FGG, GALNS, DVL2, WDR72,
NAT8B, PDIA4, PHYH, NFYB, COX6A2, FLNA, PLAA, DACT1, TFAP2C, BAMBI, SMO, PKP2, GAS1, GAS7, SACS, SAA2, PPM1B, NR5A2, ERP29, TPM4, GLUD1, CCNG2, TCF7, BNIP2, CFTR,
SOD3, MB, SLC4A4, IHH, SLC34A2, SLC25A25, TDO2, ZFP36L2, PNRC1, ATP7A, XRCC5, LRP1, PLOD2, SORD, C8B, CSF2RB, SULF1, ATP5F1E, ATP2A1, GULOP, UGP2, BNIP3L, CENPF, RAD50, NOS1,
NEFL, TLR2, DCUN1D4, MACROD1, MEIS2, FLRT2, CHCHD10, PKIA, PF4, MYBBP1A, PHLDA3, ABCG8, FGF12, MMP10, TIE1, RRAD, EPS8L2, TENT5C, BDKRB2, YWHAB, PPIF, KIF15, IER5, CSRP2, ANGPT2,
VGF, INMT, SLC75A1, SLC6A13, FBXO30, RORC, MMD, SULT1C2, ERCC6L, GPR176, DPYSL4, TRPV6, NME4, KLF15, GBP1, PDIA6, NEFH, NTRK2, IGFBP7, SLC7A2, MELK, PDE4DIP, TPM3, CYP2R1, MATN2,
CES1, NDUFS3, FHL1, REL, CAMKK2, BEX1, NTN4, PRIM2, EMP2, GAR1, ITM2C, HDAC4, IREB2, RBBP8, CCS, CCL4, EDNRA, ERCC1, MTUS1, NFATC1, NCAPH, CISH, PDE5A, DUT, LAMC2,
BCL2A1, UNC5B, SERPINB9, RIPK2, PCTP, TFAP2A, AK3, RHOU, SLC10A2, MAP2K5, SP3, SFXN1, DDX17, ITPKA, SFXN2, LRBA, RTKN, NPR3
